Organism: Mus musculus
Source: Mouse Genome Informatics, Mammalian Phenotype annotations of single-gene genotypes

Genes whose perturbation gives this phenotype (9):
- Cacna1s (calcium channel, voltage-dependent, L type, alpha 1S subunit): Cacna1s<mdg>/Cacna1s<mdg> PMID:14300095
- Flt4 (FMS-like tyrosine kinase 4): Flt4<Chy>/Flt4<+>
- Foxc2 (forkhead box C2): Foxc2<tm1Miu>/Foxc2<+> PMID:12719382
- Neu1 (neuraminidase 1): Neu1<tm1Adz>/Neu1<tm1Adz> PMID:12023988
- Ngfr (nerve growth factor receptor (TNFR superfamily, member 16)): Ngfr<tm1Jae>/Ngfr<tm1Jae> PMID:1317267
- Ps (polysyndactyly): Ps/Ps<+> PMID:4309830
- Ptpn6 (protein tyrosine phosphatase, non-receptor type 6): Ptpn6<me-B2>/Ptpn6<me-B2> PMID:21435452
- scpt: scpt/scpt PMID:12955145
- Thim (thymoma insertional mutation): Thim<Tg(Myh6-TGFB1)1Ljf>/Thim<+> PMID:10644977

Phenotype: extremity edema
an accumulation of serous fluid in the limbs, paws and tail
Identifier: MP:0003201
Synonyms: extremity oedema
Parent terms: is a edema
